lysosomal lumen pH elevation (GO:0035752)
Homo sapiens, miEAA, GO Annotations indirect mature

microRNAs (21):
hsa-miR-6783-5p, hsa-miR-1249-5p, hsa-miR-1299, hsa-miR-877-3p, hsa-miR-4782-5p, hsa-miR-5706, hsa-miR-7-5p, hsa-miR-6515-5p, hsa-miR-6515-3p, hsa-miR-1268a, hsa-miR-585-3p, hsa-miR-516b-5p, hsa-miR-6869-5p, hsa-miR-1236-3p, hsa-miR-124-3p, hsa-miR-181c-3p, hsa-miR-526b-5p, hsa-miR-6797-5p, hsa-miR-181a-5p, hsa-miR-1268b, hsa-miR-744-5p
